# REST (RE1 silencing transcription factor)

Organism: Homo sapiens
Source: ChEA3 tissue library, muscle
Content: genes co-expressed with the factor in samples of this tissue

Co-expressed genes (298):
TJP1 DIP2B CBX5 ZNF134 TRIM33 SLC39A10 SENP1 RSF1 PANK3 FGD6 ARID2 PPP1R12A TANC2 GSK3B PRR14L RO60 SLK AFF2 CCNT1 PRICKLE1 ZNF608 GOLGB1 PBRM1 FIGN ARHGAP42
TPR CAND1 AFF4 CBL MAPK1IP1L LEMD3 TOP2B N4BP2 ZMYM2 ZNF292 NIPBL NLK SUPT20H DENND5B RAB3IP AQR ZFR NSD3 KIF2A QSER1 ZSCAN12 RASAL2 PIAS1 RP11-269G24.8 WNK3
PKP2 BBX ITCH SGPL1 RP11-598P20.3 ZNF260 MYOCD MAP1B ZNF12 NF1 MPHOSPH9 APOBEC4 ERC2 TET1 SKIL RP11-573M3.3 GTF3AP2 G3BP2 BMPR2 ZNF254 ARHGAP5 TMEM41B HDAC1P2 SMARCAD1 CADPS
KLHL42 KCNH7 CDK8 KDM5A PKN2 SMARCA5 ASXL3 CXXC4 MIB1 PHACTR2 SCYL2 ZNF614 SUDS3 COX6CP13 CEP290 SYDE2 KIF21A ZFYVE16 PIK3C2A SLC38A1 TMPPE RBFOX2 CSRNP3 NUDT4 PHF3
CAPRIN1 ERBB4 STRN CEP170 KDM5B RP11-777F6.3 CILK1 CCDC88A SAMTOR PWWP2A LMBR1 ZNF69 ANKRD17 SIKE1 FRS2 HIVEP1 ZKSCAN8 ZMYM4 MPDZ TRPC1 CCNT2 ATF2 RUNX1T1 TP53BP1 DSP
RP11-317B17.4 ERCC6L2 PDLIM1P4 RIMOC1 DICER1 KIDINS220 CCDC141 DNAJC6 APPBP2 ETV1 ZC3H14 CEP97 FAM169A CTD-2339M3.1 ABI2 ZNF280C TGFB2 AKAP11 TRIM24 CCDC6 WAPL RC3H2 BOD1L1 CHD8 RP11-556O9.3
RANBP17 SBNO1 ZNF286A AP3M1 ZMAT4 LCORL UBXN2B RP11-180P8.4 GTF2F2P1 SCAF11 AC080125.1 DRC2 GRIP1 ASCC3 PHB1P2 ZNF644 ZNF627 OCLM RPS26P21 USP51 HIGD1AP6 EPHA4 MATR3 MLLT10 LPGAT1
KIAA1958 OR13K1P TENT4B RP11-549A6.1 RP11-568G11.4 CEP295 ACTR8 KDM6A MALT1 ZNF28 WEE1 BDP1 RSL24D1P8 BRWD3 BPTF ALMS1 ZNF518B AL121578.5 XPR1 DISC1 RYR2 PTPRD SS18 TASOR TBX20
SF3B1 PSD3 OR13H1 PLEKHA8 ZNF148 RLIM PRKDC NSUN7 ZDBF2 ERC1 PCDH7 AC021876.4 FIP1L1 RP11-98H4.4 COQ10BP2 TCF20 PJA2 DPP3P2 CTDSPL2 SPECC1L KATNAL1 LRBA NAV2 DOK6 PPP4R2
CDK6 ARL5B PALM2AKAP2 CEP120 EPB41L3 ITSN1 PHF20L1 MAGI3 NFXL1 ZNF521 EXOC2 ZNF649 ETNK1 FRMD4B CACNB2 TAS2R15P PSMD10P1 GOLIM4 DAAM1 CEP57 TTC3 SLC8A1 BMP2K MTND5P15 TOPORS
CHML SELENOI RP11-98H4.1 SETP12 CDH2 RP11-415I12.2 OR5BH1P EBLN2 PDE10A RHOBTB3 GDI2 STRBP RLF TBCEL RBM27 NHSL1 CTC-359D24.3 MTX3 SUCO ATRX MAP9 CERS6 DMXL2 MTND1P6 SLC25A39P1
AGKP1 PHF14 ECM1P2 MYEF2 PDS5B RBM12 RP11-93M12.1 FAT3 TBL1XR1 ZNF451 CPSF3 MED12L ZBTB5 CKAP5 FUBP1 RBAK MTND2P23 RNF217 OR52T1P CTC-260E6.7 RAPGEF2 CSNK1G3 PLAG1
